Esophagitis
Homo sapiens, Harmonizome dataset CTD Gene-Disease Associations

Link: http://ctdbase.org/detail.go?type=disease&acc=MESH:D004941
Set type: disease
Association: gene-disease associations by manual literature curation
Measurement: association by literature curation

Genes (52):
SOD2, TRPV1, PGA5, MPO, CASP3, GAST, CASP9, TNF, FGF2, IL1B, ABCG2, EGFR, CYP2C9, SLC22A2, BCL2, CYP3A4, CASP8, PCNA, FAS, MCL1, IL6, APAF1, IFNG, INSIG1, BAK1,
CXCL1, GSTP1, CXCL8, CASP7, TYMP, ABCB1, GADD45A, TNFRSF10B, ABCC2, CAT, H2AX, BAX, MDM2, SLC22A8, CD274, FDFT1, BID, CYP2D6, CYP1A2, PTGS2, CDKN1A, EPO, TRIM2, TGFA, BCL2L1,
CYP3A5, CFLAR
